# Humulone

Organism: Homo sapiens
Source: Probes & Drugs

Targets (6):
- RORC (RAR related orphan receptor C): biochemical pActivity 4.75
- KDM4E (lysine demethylase 4E): biochemical pActivity 4.4
- ALOX5 (arachidonate 5-lipoxygenase): cellular pActivity 5.03
- MEN1 (menin 1): biochemical pActivity 4.45
- KMT2A (lysine methyltransferase 2A): biochemical pActivity 4.45
- AKR1B10 (aldo-keto reductase family 1 member B10): biochemical pActivity 5.71
